GO term: phospholipid-translocating ATPase complex
Species: Macaca mulatta
Database: Gene Ontology annotations
Description: A protein complex that functions as a phospholipid-translocating P-Type ATPase.
Identifier: GO:1990531
Synonyms: aminophospholipid translocase complex; APLT complex; P4-ATPase complex; phospholipid flippase complex
Parent terms: is a transporter complex
Aspect: cellular component
Evidence codes: IEA electronic annotation

Genes annotated directly: part of, IEA (13):
- ATP10A (ATPase phospholipid transporting 10A (putative))
- ATP10B (ATPase phospholipid transporting 10B (putative))
- ATP10D (ATPase phospholipid transporting 10D (putative))
- ATP11A (ATPase phospholipid transporting 11A)
- ATP11B (ATPase phospholipid transporting 11B (putative))
- ATP11C (ATPase phospholipid transporting 11C)
- ATP8A1 (ATPase phospholipid transporting 8A1)
- ATP8A2 (ATPase phospholipid transporting 8A2)
- ATP8B1 (ATPase phospholipid transporting 8B1)
- ATP8B2 (ATPase phospholipid transporting 8B2)
- ATP8B4 (ATPase phospholipid transporting 8B4 (putative))
- CDC50A (cell division cycle 50 P4-ATPase accessory subunit A)
- CDC50B (cell division cycle 50 P4-ATPase accessory subunit B)
